# ubiquinone biosynthesis complex

Organism: Rattus norvegicus
Source: Gene Ontology annotations
Aspect: cellular component
Evidence codes: IEA electronic annotation; ISO sequence orthology

A protein complex composed of enzymes and accessory factors of the ubiquinone (CoQ) biosynthesis pathway. In E. coli, the complex is composed of seven proteins: UbiE, F, G, H, I, J and K. In eukaryotes, the complex is located on the matrix face of the inner mitochondrial membrane and includes COQ3, COQ4, COQ5, COQ6, COQ7, COQ9.

Genes annotated directly (1):
- Coq4 (coenzyme Q4): part of, ISO

Genes annotated directly: part of, IEA; ISO (5):
Coq9 Coq7 Coq6 Coq3 Coq5

Identifier: GO:0110142
Synonyms: complex Q; CoQ Biosynthetic Complex; CoQ metabolon; CoQ-synthome; Ubi complex
Parent terms: is a catalytic complex
